# Adrenal_gland (part 4 of 6)

Organism: Homo sapiens
Source: Enrichr library Jensen TISSUES
Set type: genes or proteins expressed in a tissue or cell type
Resource: http://tissues.jensenlab.org/

Genes, continued:
MGME1, MGMT, MGP, MGRN1, MGST1, MGST2, MGST3, MIA2, MIA3, MIB1, MIB2, MICAL1, MICAL2, MICAL3, MICALL1, MICALL2, MICOS10, MICOS13, MICU1, MICU2, MICU3, MID1, MID1IP1, MID2, MIDEAS,
MIDN, MIEF1, MIEF2, MIEN1, MIER1, MIER2, MIER3, MIF, MIF4GD, MIGA1, MIGA2, MIIP, MIMS1, MIMS2, MINAR1, MINAR2, MINDY1, MINDY2, MINDY3, MINK1, MINPP1, MIOS, MIPEP, MIPOL1, MIR1-1HG,
MIR1915HG, MIR29B2CHG, MIR9-1HG, MIS12, MIS18A, MIS18BP1, MISO1, MITD1, MITF, MIX23, MKI67, MKKS, MKLN1, MKNK1, MKNK2, MKRN1, MKRN2, MKRN3, MKS1, MKX, MLANA, MLC1, MLEC, MLF1, MLF2,
MLH1, MLH3, MLIP, MLKL, MLLT1, MLLT10, MLLT11, MLLT3, MLLT6, MLPH, MLST8, MLX, MLXIP, MLXIPL, MLYCD, MMAA, MMAB, MMACHC, MMADHC, MMD, MMEL1, MMGT1, MMP11, MMP13, MMP14,
MMP15, MMP16, MMP17, MMP19, MMP2, MMP23B, MMP24, MMP25, MMP26, MMP28, MMP3, MMP7, MMP8, MMP9, MMRN1, MMRN2, MMS19, MMS22L, MMUT, MN1, MNAT1, MND1, MNDA, MNMIP1, MNS1,
MNT, MOAP1, MOB1A, MOB1B, MOB2, MOB3A, MOB3B, MOB3C, MOB4, MOCOS, MOCS1, MOCS2, MOCS3, MOGAT1, MOGAT2, MOGAT3, MOGS, MOK, MON1A, MON1B, MON2, MORC1, MORC2, MORC3, MORC4,
MORF4L1, MORF4L2, MORN1, MORN2, MORN3, MORN4, MORN5, MOS, MOSPD1, MOSPD2, MOSPD3, MOV10, MOV10L1, MOXD1, MPC1, MPC2, MPDU1, MPDZ, MPEG1, MPG, MPHOSPH10, MPHOSPH6, MPHOSPH8, MPHOSPH9, MPI,
MPL, MPLKIP, MPND, MPO, MPP1, MPP2, MPP3, MPP7, MPPE1, MPPED2, MPRIP, MPST, MPV17, MPV17L, MPZ, MPZL1, MPZL2, MPZL3, MR1, MRAP, MRAP2, MRAS, MRC1, MRC2, MRE11,
MREG, MRFAP1, MRFAP1L1, MRGBP, MRGPRD, MRGPRE, MRGPRF, MRGPRX2, MRI1, MRM1, MRM2, MRM3, MRNIP, MRO, MROH1, MROH2A, MROH2B, MROH6, MROH8, MROH9, MRPL1, MRPL10, MRPL11, MRPL13, MRPL14,
MRPL15, MRPL16, MRPL17, MRPL18, MRPL19, MRPL2, MRPL20, MRPL21, MRPL22, MRPL23, MRPL24, MRPL27, MRPL28, MRPL3, MRPL32, MRPL33, MRPL34, MRPL35, MRPL36, MRPL37, MRPL38, MRPL39, MRPL4, MRPL40, MRPL41,
MRPL42, MRPL43, MRPL44, MRPL45, MRPL47, MRPL48, MRPL49, MRPL50, MRPL51, MRPL52, MRPL53, MRPL54, MRPL55, MRPL57, MRPL58, MRPL9, MRPS10, MRPS11, MRPS12, MRPS14, MRPS15, MRPS16, MRPS17, MRPS18A, MRPS18B,
MRPS18C, MRPS2, MRPS21, MRPS22, MRPS23, MRPS24, MRPS25, MRPS26, MRPS27, MRPS28, MRPS30, MRPS31, MRPS33, MRPS34, MRPS35, MRPS5, MRPS6, MRPS7, MRPS9, MRRF, MRS2, MRTFA, MRTFB, MRTO4, MS4A1,
MS4A12, MS4A14, MS4A18, MS4A2, MS4A4A, MS4A5, MS4A6A, MS4A7, MS4A8, MSANTD2, MSANTD3-TMEFF1, MSANTD4, MSC, MSH2, MSH3, MSH4, MSH5, MSH6, MSI1, MSI2, MSL1, MSL2, MSL3, MSMB, MSMO1,
MSMP, MSN, MSR1, MSRA, MSRB1, MSRB2, MSRB3, MSS51, MST1, MST1R, MSTN, MSTO1, MSX1, MSX2, MT-ATP6, MT-ATP8, MT-CO1, MT-CO2, MT-CO3, MT-CYB, MT-ND1, MT-ND2, MT-ND3, MT-ND4, MT-ND4L,
MT-ND5, MT-ND6, MT1A, MT1E, MT1F, MT1G, MT1H, MT1M, MT1X, MT2A, MT3, MTA1, MTA2, MTA3, MTAP, MTARC1, MTARC2, MTBP, MTCH1, MTCH2, MTCL1, MTCL2, MTCL3, MTCP1, MTDH,
MTERF1, MTERF2, MTERF3, MTERF4, MTF1, MTF2, MTFMT, MTFP1, MTFR1, MTFR1L, MTFR2, MTG1, MTG2, MTHFD1, MTHFD1L, MTHFD2, MTHFD2L, MTHFR, MTHFS, MTHFSD, MTIF2, MTIF3, MTM1, MTMR1, MTMR10,
MTMR11, MTMR12, MTMR14, MTMR2, MTMR3, MTMR4, MTMR6, MTMR7, MTMR9, MTNAP1, MTO1, MTOR, MTPAP, MTPN, MTR, MTRES1, MTREX, MTRF1, MTRF1L, MTRFR, MTRR, MTSS1, MTSS2, MTTP, MTURN,
MTUS1, MTUS2, MTX1, MTX2, MTX3, MUC1, MUC17, MUC19, MUC2, MUC20, MUC3A, MUC5B, MUCL1, MUL1, MUM1, MUS81, MUSTN1, MUTYH, MVB12A, MVB12B, MVD, MVK, MVP, MX1, MX2,
MXD1, MXD4, MXI1, MXRA5, MXRA7, MXRA8, MYADM, MYB, MYBBP1A, MYBL1, MYBL2, MYBPC1, MYBPC2, MYBPC3, MYC, MYCBP, MYCBP2, MYCBPAP, MYCT1, MYD88, MYDGF, MYEF2, MYEOV, MYF5, MYG1,
MYH1, MYH10, MYH11, MYH13, MYH14, MYH15, MYH2, MYH3, MYH6, MYH7, MYH7B, MYH8, MYH9, MYL12A, MYL12B, MYL3, MYL5, MYL6, MYL6B, MYL7, MYL9, MYLIP, MYLK, MYLK2, MYLK3,
MYLK4, MYMK, MYNN, MYO10, MYO15A, MYO16, MYO18A, MYO18B, MYO19, MYO1A, MYO1B, MYO1C, MYO1D, MYO1E, MYO1F, MYO1G, MYO1H, MYO3B, MYO5A, MYO5B, MYO5C, MYO6, MYO7A, MYO7B, MYO9A,
MYO9B, MYOCD, MYOD1, MYOF, MYOG, MYOM1, MYOM2, MYOM3, MYORG, MYOT, MYOZ1, MYOZ2, MYPN, MYPOP, MYRF, MYSM1, MYT1, MYT1L, MZB1, MZF1, MZT1, MZT2A, MZT2B, N4BP1, N4BP2,
N4BP2L1, N4BP2L2, N4BP3, NAA10, NAA11, NAA15, NAA16, NAA20, NAA25, NAA30, NAA35, NAA38, NAA40, NAA50, NAA60, NAA80, NAAA, NAALAD2, NAALADL1, NAALADL2, NAB1, NAB2, NABP1, NABP2, NACA,
NACAD, NACC1, NACC2, NADK, NADK2, NADSYN1, NAE1, NAF1, NAGA, NAGK, NAGLU, NAGPA, NAIF1, NAIP, NALCN, NALF1, NALF2, NAMPT, NAMPTP1, NANOS1, NANOS2, NANOS3, NANP, NANS, NAP1L1,
NAP1L2, NAP1L3, NAP1L4, NAP1L5, NAP1L6P, NAPA, NAPB, NAPEPLD, NAPG, NAPRT, NAPSA, NARF, NARS1, NARS2, NASP, NAT1, NAT10, NAT14, NAT16, NAT8, NAT9, NATD1, NAV1, NAV2, NAV3,
NAXD, NAXE, NBAS, NBEA, NBEAL1, NBEAL2, NBL1, NBN, NBPF11, NBPF12, NBPF14, NBPF15, NBPF20, NBPF3, NBPF4, NBPF6, NBR1, NCALD, NCAM1, NCAM2, NCAN, NCAPD2, NCAPD3, NCAPG, NCAPG2,
NCAPH2, NCBP1, NCBP2, NCBP2L, NCBP3, NCCRP1, NCDN, NCEH1, NCF1, NCF2, NCF4, NCK1, NCK2, NCKAP1, NCKAP1L, NCKAP5, NCKAP5L, NCKIPSD, NCLN, NCMAP, NCOA1, NCOA2, NCOA3, NCOA4, NCOA5,
NCOA6, NCOA7, NCOR1, NCOR2, NCR3LG1, NCS1, NCSTN, NDC1, NDE1, NDEL1, NDFIP1, NDFIP2, NDN, NDNF, NDOR1, NDP, NDRG1, NDRG2, NDRG3, NDRG4, NDST1, NDST2, NDST3, NDST4, NDUFA1,
NDUFA10, NDUFA11, NDUFA12, NDUFA13, NDUFA2, NDUFA3, NDUFA5, NDUFA6, NDUFA7, NDUFA8, NDUFA9, NDUFAB1, NDUFAF1, NDUFAF2, NDUFAF3, NDUFAF4, NDUFAF5, NDUFAF6, NDUFAF7, NDUFAF8, NDUFB1, NDUFB10, NDUFB11, NDUFB2, NDUFB3,
NDUFB4, NDUFB5, NDUFB6, NDUFB7, NDUFB8, NDUFB9, NDUFC1, NDUFC2, NDUFS1, NDUFS2, NDUFS3, NDUFS4, NDUFS5, NDUFS6, NDUFS7, NDUFS8, NDUFV1, NDUFV2, NDUFV3, NEB, NEBL, NECAB1, NECAB2, NECAB3, NECAP1,
NECAP2, NECTIN1, NECTIN2, NECTIN3, NECTIN4, NEDD1, NEDD4, NEDD4L, NEDD8, NEDD9, NEFH, NEFM, NEGR1, NEIL1, NEIL2, NEK1, NEK11, NEK2, NEK3, NEK4, NEK5, NEK6, NEK7, NEK8, NEK9,
NELFA, NELFB, NELFCD, NELFE, NELL1, NELL2, NEMF, NEMP1, NEMP2, NENF, NEO1, NES, NET1, NETO2, NEU1, NEU2, NEU3, NEU4, NEURL1, NEURL1B, NEURL2, NEURL4, NEUROD4, NEUROG2, NEUROG3,
NEXN, NF1, NF2, NFAM1, NFASC, NFAT5, NFATC1, NFATC2, NFATC2IP, NFATC3, NFATC4, NFE2, NFE2L1, NFE2L2, NFE2L3, NFIA, NFIB, NFIC, NFIL3, NFIX, NFKB1, NFKB2, NFKBIA, NFKBIB, NFKBID,
NFKBIE, NFKBIZ, NFRKB, NFS1, NFU1, NFX1, NFXL1, NFYA, NFYB, NFYC, NGB, NGDN, NGEF, NGFR, NGLY1, NGRN, NHEJ1, NHERF1, NHERF2, NHERF4, NHLH1, NHLH2, NHLRC2, NHLRC3, NHP2,
NHS, NHSL1, NHSL2, NHSL3, NIBAN1, NIBAN2, NIBAN3, NICN1, NICOL1, NID1, NID2, NIF3L1, NIFK, NIM1K, NIN, NINJ1, NINL, NIP7, NIPA1, NIPA2, NIPAL1, NIPAL2, NIPAL3, NIPAL4, NIPBL,
NIPSNAP1, NIPSNAP2, NIPSNAP3A, NIPSNAP3B, NISCH, NIT1, NIT2, NKAIN1, NKAIN2, NKAIN3, NKAIN4, NKAP, NKAPD1, NKD1, NKD2, NKG7, NKIRAS1, NKIRAS2, NKPD1, NKRF, NKTR, NKX2-2, NKX2-3, NKX2-8, NKX3-1,
NKX3-2, NKX6-1, NKX6-3, NLE1, NLGN1, NLGN2, NLGN3, NLGN4X, NLGN4Y, NLK, NLN, NLRC4, NLRC5, NLRP1, NLRP10, NLRP13, NLRP14, NLRP2, NLRP3, NLRP4, NLRP5, NLRP6, NLRP7, NLRP9, NLRX1,
NMB, NMD3, NME1, NME1-NME2, NME3, NME5, NME6, NME7, NME8, NME9, NMI, NMNAT1, NMNAT2, NMNAT3, NMRAL1, NMRK1, NMS, NMT1, NMT2, NMU, NMUR1, NNAT, NNMT, NNT, NOA1,
NOAZFP, NOB1, NOBOX, NOC2L, NOC3L, NOC4L, NOCT, NOD1, NOD2, NODAL, NOG, NOL10, NOL11, NOL12, NOL3, NOL4, NOL4L, NOL6, NOL7, NOL8, NOL9, NOLC1, NOM1, NOMO1, NOMO2,
NOMO3, NONO, NOP10, NOP14, NOP16, NOP2, NOP53, NOP56, NOP58, NOP9, NOPCHAP1, NOS1AP, NOS2, NOS3, NOSIP, NOSTRIN, NOTCH1, NOTCH2, NOTCH2NLA, NOTCH3, NOTUM, NOVA1, NOX1, NOX4, NOXA1,
NPAS1, NPAS2, NPAS3, NPAS4, NPAT, NPB, NPC1, NPC1L1, NPC2, NPDC1, NPEPL1, NPEPPS, NPFF, NPFFR1, NPFFR2, NPHP1, NPHP4, NPHS1, NPIPA1, NPIPA3, NPIPB7, NPL, NPLOC4, NPM1, NPM2,
NPM3, NPNT, NPPC, NPR1, NPR2, NPR3, NPRL2, NPRL3, NPS, NPSR1, NPTN, NPTX1, NPTX2, NPTXR, NPVF, NPY, NPY1R, NPY2R, NPY4R, NPY5R, NQO1, NQO2, NR0B1, NR0B2, NR1D1,
NR1D2, NR1H2, NR1H3, NR1H4, NR1I3, NR2C1, NR2C2, NR2C2AP, NR2E1, NR2F1, NR2F2, NR2F6, NR3C1, NR3C2, NR4A1, NR4A2, NR4A3, NR5A1, NR5A2, NRARP, NRAS, NRBF2, NRBP1, NRBP2, NRCAM,
NRDC, NRDE2, NREP, NRF1, NRG2, NRG4, NRGN, NRIP1, NRIP2, NRIP3, NRK, NRM, NRN1, NRN1L, NRP1, NRP2, NRROS, NRSN1, NRSN2, NRXN1, NRXN2, NRXN3, NSA2, NSD1, NSD2,
NSD3, NSDHL, NSF, NSFL1C, NSG1, NSG2, NSL1, NSMAF, NSMCE1, NSMCE2, NSMCE3, NSMCE4A, NSMF, NSRP1, NSUN2, NSUN3, NSUN4, NSUN5, NSUN6, NSUN7, NT5C, NT5C1A, NT5C2, NT5C3A, NT5C3B,
NT5DC1, NT5DC2, NT5DC3, NT5DC4, NT5E, NT5M, NTAN1, NTAQ1, NTF3, NTF4, NTHL1, NTMT1, NTMT2, NTN1, NTN3, NTN4, NTNG1, NTPCR, NTRK1, NTRK2, NTRK3, NUAK1, NUAK2, NUB1, NUBP1,
NUBP2, NUBPL, NUCB1, NUCB2, NUCKS1, NUCLEOLIN, NUDC, NUDCD1, NUDCD2, NUDCD3, NUDT1, NUDT10, NUDT11, NUDT12, NUDT13, NUDT14, NUDT15, NUDT16, NUDT16L1, NUDT17, NUDT18, NUDT19, NUDT2, NUDT21, NUDT22,
NUDT4, NUDT5, NUDT6, NUDT7, NUDT8, NUDT9, NUFIP1, NUFIP2, NUMA1, NUMB, NUMBL, NUP107, NUP133, NUP153, NUP155, NUP160, NUP188, NUP205, NUP210, NUP214, NUP35, NUP37, NUP42, NUP43, NUP50,
NUP54, NUP58, NUP62, NUP62CL, NUP85, NUP88, NUP93, NUP98, NUPR1, NUS1, NUSAP1, NUTF2, NUTM1, NVL, NWD1, NWD2, NXF1, NXF3, NXF5, NXN, NXNL1, NXNL2, NXPE2, NXPE3, NXPE4,
NXPH1, NXPH2, NXPH3, NXT1, NXT2, NYAP1, NYAP2, NYNRIN, OAF, OARD1, OAS1, OAS2, OAS3, OAT, OAZ1, OAZ2, OAZ3, OBI1, OBSCN, OBSCN-AS1, OBSL1, OCA2, OCEL1, OCIAD1, OCIAD2,
OCRL, OCSTAMP, ODAD1, ODC1, ODF1, ODF2, ODF2L, ODR4, OFCC1, OFD1, OGA, OGDH, OGDHL, OGFOD1, OGFOD2, OGFOD3, OGFR, OGFRL1, OGG1, OGN, OGT, OIP5, OIT3, OLA1, OLAH,
OLFM1, OLFM2, OLFM3, OLFM4, OLFML1, OLFML2A, OLFML2B, OLFML3, OLIG2, OLIG3, OLR1, OMA1, OMD, ONECUT2, OOSP1, OOSP2, OPA1, OPA3, OPCML, OPHN1, OPN3, OPN4, OPRD1, OPRK1, OPTC,
OPTN, OR10A7, OR10AD1, OR10D3, OR10G3, OR10K1, OR10K2, OR10Q1, OR10R2, OR10S1, OR10V1, OR10X1, OR10Z1, OR11H4, OR13C3, OR13C4, OR13D1, OR14K1, OR1M1, OR1S1, OR1S2, OR2AE1, OR2AK2, OR2C3, OR2D3,
OR2K2, OR2M4, OR2T10, OR2V1, OR2V2, OR2W3, OR4A15, OR4A47, OR4C15, OR4C3, OR4K1, OR4K15, OR4X2, OR51B5, OR51E1, OR51J1, OR51M1, OR51Q1, OR51T1, OR52E2, OR5A2, OR5L1, OR5L2, OR5T1, OR5T2,
OR5T3, OR5V1, OR6B1, OR6C6, OR6K3, OR6P1, OR6T1, OR7A5, OR7C2, OR8D1, OR8K1, OR8S1, OR8U3, ORAI1, ORAI2, ORAI3, ORC1, ORC2, ORC3, ORC4, ORC5, ORM1, ORM2, ORMDL1, ORMDL2,
ORMDL3, OS9, OSBP, OSBP2, OSBPL10, OSBPL11, OSBPL1A, OSBPL2, OSBPL3, OSBPL5, OSBPL7, OSBPL8, OSBPL9, OSCP1, OSER1, OSGEP, OSGEPL1, OSGIN1, OSGIN2, OSM, OSMR, OSR2, OSTC, OSTF1, OSTM1,
OSTN, OTOF, OTOGL, OTOL1, OTOP1, OTOP2, OTOP3, OTOR, OTP, OTUB1, OTUB2, OTUD1, OTUD3, OTUD4, OTUD5, OTUD6A, OTUD6B, OTUD7A, OTUD7B, OTULIN, OTULINL, OTX1, OVCH1, OVOL1, OXA1L,
OXCT1, OXCT2, OXER1, OXLD1, OXNAD1, OXR1, OXSM, OXSR1, OXTR, P2RX1, P2RX2, P2RX3, P2RX4, P2RX5, P2RX6, P2RX7, P2RY1, P2RY10, P2RY11, P2RY12, P2RY13, P2RY14, P2RY4, P2RY6, P2RY8,
P3H1, P3H2, P3H4, P4HA1, P4HA2, P4HA3, P4HB, P4HTM, PA2G4, PAAF1, PABIR1, PABIR2, PABIR3, PABPC1, PABPC1L, PABPC1L2A, PABPC1L2B, PABPC3, PABPC4, PABPC5, PABPN1, PABPN1L, PACC1, PACRG, PACRGL,
PACS1, PACS2, PACSIN1, PACSIN2, PACSIN3, PADI2, PADI3, PADI4, PAEP, PAF1, PAFAH1B1, PAFAH1B2, PAFAH1B3, PAFAH2, PAG1, PAGE2, PAGE2B, PAGE3, PAGE4, PAGE5, PAGR1, PAH, PAICS, PAIP1, PAIP2,
PAIP2B, PAK1, PAK1IP1, PAK2, PAK3, PAK4, PAK5, PAK6, PAK6-AS1, PALB2, PALD1, PALLD, PALM, PALM2AKAP2, PALM3, PALMD, PALS1, PALS2, PAM, PAM16, PAMR1, PAN2, PAN3, PANK1, PANK2,
PANK3, PANK4, PANX1, PANX2, PAOX, PAPLN, PAPOLA, PAPOLB, PAPOLG, PAPPA, PAPSS1, PAPSS2, PAQR3, PAQR4, PAQR5, PAQR6, PAQR7, PAQR8, PAQR9, PARD3, PARD3B, PARD6A, PARD6B, PARD6G, PARK7,
PARL, PARM1, PARN, PARP1, PARP10, PARP11, PARP12, PARP14, PARP16, PARP2, PARP3, PARP4, PARP6, PARP8, PARP9, PARPBP, PARS2, PARVA, PARVB, PARVG, PASD1, PASK, PATE4, PATJ, PATL1,
PATZ1, PAWR, PAX2, PAX3, PAX4, PAX5, PAX8, PAX9, PAXBP1, PAXIP1, PAXX, PBDC1, PBLD, PBRM1, PBX1, PBX3, PBX4, PBXIP1, PC, PCARE, PCBD1, PCBD2, PCBP1, PCBP2, PCBP3,
PCBP4, PCCA, PCCB, PCDH1, PCDH10, PCDH11X, PCDH11Y, PCDH12, PCDH15, PCDH17, PCDH18, PCDH7, PCDH8, PCDH9, PCDHAC2, PCDHB1, PCDHB10, PCDHB11, PCDHB12, PCDHB13, PCDHB14, PCDHB15, PCDHB16, PCDHB4, PCDHB5,
PCDHB6, PCDHB7, PCDHB8, PCDHGC4, PCED1A, PCED1B, PCF11, PCGF1, PCGF2, PCGF3, PCGF5, PCGF6, PCID2, PCIF1, PCK1, PCK2, PCLO, PCM1, PCMT1, PCMTD1, PCMTD2, PCNA, PCNP, PCNT, PCNX1,
PCNX2, PCNX3, PCNX4, PCOLCE, PCOLCE2, PCOTH, PCP4, PCSK1, PCSK1N, PCSK2, PCSK4, PCSK5, PCSK6, PCSK7, PCTP, PCYOX1, PCYOX1L, PCYT1A, PCYT1B, PCYT2, PDAP1, PDC, PDCD1, PDCD10, PDCD11,
PDCD1LG2, PDCD2, PDCD2L, PDCD4, PDCD5, PDCD6, PDCD6IP, PDCD7, PDCL, PDCL2, PDCL3, PDE10A, PDE11A, PDE12, PDE1A, PDE1B, PDE1C, PDE2A, PDE3A, PDE3B, PDE4A, PDE4B, PDE4D, PDE4DIP, PDE5A,
PDE6D, PDE7A, PDE7B, PDE8A, PDE8B, PDE9A, PDGFA, PDGFB, PDGFC, PDGFD, PDGFRA, PDGFRB, PDGFRL, PDHA1, PDHA2, PDHB, PDHX, PDIA2, PDIA3, PDIA4, PDIA5, PDIA6, PDIK1L, PDILT, PDK1,
PDK2, PDK3, PDK4, PDLIM1, PDLIM2, PDLIM3, PDLIM4, PDLIM5, PDLIM7, PDP1, PDP2, PDPK1, PDPN, PDPR, PDRG1, PDS5A, PDS5B, PDSS1, PDSS2, PDX1, PDXDC1, PDXK, PDXP, PDZD11, PDZD2,
PDZD4, PDZD8, PDZD9, PDZK1, PDZK1IP1, PDZRN3, PDZRN4, PEA15, PEAK1, PEAK3, PEAR1, PEBP1, PEBP4, PECR, PEDS1, PEF1, PEG10, PEG3, PELI1, PELI2, PELI3, PELO, PELP1, PEMT, PENK,
PEPD, PER1, PER2, PER3, PERM1, PERP, PES1, PET100, PET117, PEX1, PEX10, PEX11A, PEX11B, PEX11G, PEX12, PEX13, PEX14, PEX16, PEX19, PEX2, PEX26, PEX3, PEX39, PEX5, PEX5L,
PEX6, PEX7, PF4, PF4V1, PFAS, PFDN1, PFDN2, PFDN4, PFDN5, PFDN6, PFKFB1, PFKFB2, PFKFB3, PFKL, PFKM, PFKP, PFN1, PFN2, PFN3, PFN4, PGAM1, PGAM2, PGAM4, PGAP1, PGAP2,
PGAP3, PGAP4, PGAP6, PGBD1, PGBD2, PGBD3, PGBD4, PGBD5, PGBDF, PGC, PGCKA1, PGD, PGF, PGGHG, PGGT1B, PGK1, PGK2, PGLS, PGLYRP2, PGLYRP3, PGM1, PGM2, PGM2L1, PGM3, PGM5,
PGP, PGPEP1, PGPEP1L, PGR, PGRMC1, PGRMC2, PGS1, PHACTR1, PHACTR2, PHACTR3, PHACTR4, PHAF1, PHAX, PHB1, PHB2, PHC1, PHC2, PHC3, PHETA1, PHETA2, PHEX, PHF10, PHF11, PHF12, PHF13,
PHF14, PHF19, PHF2, PHF20, PHF20L1, PHF21A, PHF21B, PHF23, PHF3, PHF5A, PHF6, PHF7, PHF8, PHGDH, PHIP, PHKA1, PHKA2, PHKB, PHKG1, PHKG2, PHLDA1, PHLDA3, PHLDB1, PHLDB3, PHLPP1,
PHLPP2, PHOSPHO1, PHOSPHO2, PHOX2A, PHOX2B, PHPT1, PHRF1, PHTF1, PHTF2, PHYH, PHYHD1, PHYHIP, PHYKPL, PI15, PI16, PI4K2B, PI4KA, PI4KB, PIANP, PIAS1, PIAS2, PIAS3, PIAS4, PIBF1, PICALM,
PICK1, PID1, PIDD1, PIERCE1, PIEZO1, PIF1, PIGA, PIGB, PIGC, PIGF, PIGG, PIGH, PIGK, PIGL, PIGM, PIGN, PIGO, PIGP, PIGQ, PIGR, PIGS, PIGT, PIGU, PIGV, PIGW,
PIGX, PIGZ, PIH1D1, PIH1D2, PIK3AP1, PIK3C2A, PIK3C2B, PIK3C2G, PIK3C3, PIK3CA, PIK3CB, PIK3CD, PIK3CD-AS1, PIK3CG, PIK3IP1, PIK3R1, PIK3R2, PIK3R3, PIK3R4, PIK3R5, PIKFYVE, PILRA, PILRB, PIM1, PIM2,
PIM3, PIMREG, PIN1, PIN4, PINK1, PIP, PIP4K2A, PIP4K2B, PIP4K2C, PIP4P1, PIP4P2, PIP5K1A, PIP5K1B, PIP5K1C, PIP5KL1, PIPOX, PIR, PIRT, PISD, PITHD1, PITPNA, PITPNB, PITPNC1, PITPNM1, PITPNM2,
PITPNM3, PITRM1, PITX1, PITX3, PIWIL1, PIWIL4, PJA1, PJA2, PJVK, PKD1, PKD1L1, PKD1L1-AS1, PKD2, PKD2L1, PKD2L2, PKDCC, PKHD1, PKHD1L1, PKIA, PKIB, PKIG, PKLR, PKM, PKMYT1, PKN1,
PKN2, PKN3, PKNOX1, PKNOX2, PKP1, PKP2, PKP3, PKP4, PLA1A, PLA2G10, PLA2G12A, PLA2G12B, PLA2G15, PLA2G1B, PLA2G2A, PLA2G2D, PLA2G2E, PLA2G3, PLA2G4A, PLA2G4C, PLA2G4D, PLA2G5, PLA2G6, PLA2G7, PLA2R1,
PLAA, PLAAT1, PLAAT2, PLAAT3, PLAAT4, PLAAT5, PLAC1, PLAC8, PLAC9, PLAG1, PLAGL1, PLAGL2, PLAT, PLAU, PLAUR, PLB1, PLBD1, PLBD2, PLCB1, PLCB2, PLCB3, PLCB4, PLCD1, PLCD3, PLCD4,
PLCE1, PLCG1, PLCG2, PLCH1, PLCH2, PLCL1, PLCL2, PLCXD1, PLCXD2, PLCXD3, PLD1, PLD2, PLD3, PLD4, PLD5, PLD6, PLEC, PLEK, PLEK2, PLEKHA1, PLEKHA2, PLEKHA3, PLEKHA4, PLEKHA5, PLEKHA6,
PLEKHA7, PLEKHA8, PLEKHB1, PLEKHB2, PLEKHD1, PLEKHF1, PLEKHF2, PLEKHG1, PLEKHG2, PLEKHG3, PLEKHG4, PLEKHG5, PLEKHG6, PLEKHG7, PLEKHH1, PLEKHH2, PLEKHH3, PLEKHJ1, PLEKHM1, PLEKHM2, PLEKHM3, PLEKHN1, PLEKHO1, PLEKHO2, PLEKHS1,
PLET1, PLG, PLGLB1, PLGLB2, PLGRKT, PLIN1, PLIN2, PLIN3, PLIN4, PLK1, PLK2, PLK3, PLK4, PLK5, PLLP, PLN, PLOD1, PLOD2, PLOD3, PLP1, PLP2, PLPBP, PLPP1, PLPP2, PLPP3,
PLPP4, PLPP5, PLPP6, PLPP7, PLPPR1, PLPPR2, PLPPR3, PLPPR4, PLPPR5, PLRG1, PLS1, PLS3, PLSCR1, PLSCR3, PLSCR4, PLSCR5, PLTP, PLVAP, PLXDC1, PLXDC2, PLXNA1, PLXNA2, PLXNA3, PLXNA4, PLXNB1,
PLXNB2, PLXNB3, PLXNC1, PLXND1, PM20D1, PM20D2, PMAIP1, PMCH, PMEL, PMEPA1, PMFBP1, PML, PMM1, PMM2, PMP2, PMP22, PMPCA, PMPCB, PMS1, PMS2, PMVK, PNCK, PNISR, PNKD, PNKP,
PNLDC1, PNLIPRP3, PNMA1, PNMA2, PNMA3, PNMA6A, PNMA8A, PNMA8B, PNMT, PNN, PNO1, PNOC, PNP, PNPLA1, PNPLA2, PNPLA3, PNPLA4, PNPLA5, PNPLA6, PNPLA7, PNPLA8, PNPO, PNPT1, PNRC1, PNRC2,
POC1A, POC1B, POC5, PODN, PODNL1, PODXL, PODXL2, POF1B, POFUT1, POFUT2, POFUT3, POFUT4, POGK, POGLUT1, POGLUT2, POGLUT3, POGZ, POLA1, POLA2, POLB, POLD1, POLD2, POLD3, POLD4, POLDIP3,
POLE, POLE2, POLE3, POLE4, POLG, POLH, POLI, POLK, POLL, POLM, POLN, POLQ, POLR1A, POLR1B, POLR1C, POLR1D, POLR1E, POLR1F, POLR1G, POLR2A, POLR2B, POLR2C, POLR2D, POLR2E, POLR2F,
POLR2G, POLR2H, POLR2I, POLR2J, POLR2J3, POLR2K, POLR2L, POLR3A, POLR3B, POLR3C, POLR3D, POLR3E, POLR3F, POLR3GL, POLR3H, POLR3K, POLRMT, POM121, POM121C, POM121L12, POM121L2, POM121L7P, POMC, POMGNT1, POMGNT2,
POMK, POMP, POMT1, POMT2, POMZP3, PON1, PON2, PON3, POP1, POP4, POP5, POP7, POPDC1, POPDC2, POPDC3, POR, PORCN, POSTN, POT1, POTEB, POTEC, POTEE, POTEF, POTEG, POTEH,
POTEI, POTEJ, POTEM, POU2AF1, POU2AF2, POU2F1, POU2F2, POU2F3, POU3F4, POU6F1, POU6F2, PP13004, PP2D1, PPA1, PPA2, PPAN-P2RY11, PPARA, PPARD, PPARG, PPARGC1A, PPAT, PPBP, PPCDC, PPCS, PPDPF,
PPDPFL, PPEF1, PPEF2, PPFIA1, PPFIA2, PPFIA3, PPFIA4, PPFIBP1, PPFIBP2, PPHLN1, PPIA, PPIAL4C, PPIAL4G, PPIB, PPIC, PPID, PPIE, PPIF, PPIG, PPIH, PPIL1, PPIL2, PPIL3, PPIL4, PPIP5K1,
PPIP5K2, PPL, PPM1A, PPM1B, PPM1D, PPM1E, PPM1F, PPM1G, PPM1H, PPM1J, PPM1K, PPM1L, PPM1M, PPM1N, PPME1, PPOX, PPP1CA, PPP1CB, PPP1CC, PPP1R10, PPP1R11, PPP1R12A, PPP1R12B, PPP1R12C, PPP1R13B,
PPP1R13L, PPP1R14A, PPP1R14B, PPP1R14D, PPP1R15A, PPP1R15B, PPP1R16A, PPP1R16B, PPP1R17, PPP1R18, PPP1R1A, PPP1R1B, PPP1R1C, PPP1R2, PPP1R21, PPP1R26, PPP1R35, PPP1R37, PPP1R3B, PPP1R3C, PPP1R3D, PPP1R3E, PPP1R3F, PPP1R3G, PPP1R42,
PPP1R7, PPP1R8, PPP1R9A, PPP2CA, PPP2CB, PPP2R1A, PPP2R1B, PPP2R2A, PPP2R2B, PPP2R2C, PPP2R2D, PPP2R3A, PPP2R3B, PPP2R3C, PPP2R5A, PPP2R5B, PPP2R5C, PPP2R5D, PPP2R5E, PPP3CA, PPP3CB, PPP3CC, PPP3R1, PPP3R2, PPP4C,
PPP4R1, PPP4R1L, PPP4R2, PPP4R3A, PPP4R3B, PPP4R4, PPP5C, PPP5D1P, PPP6C, PPP6R1, PPP6R2, PPP6R3, PPRC1, PPT1, PPT2, PPTC7, PPWD1, PQBP1, PRAC1, PRADC1, PRAF2, PRAG1, PRAM1, PRAME, PRAMEF1,
PRAMEF12, PRAMEF7, PRAMEF8, PRAP1, PRC1, PRCC, PRCD, PRCP, PRDM1, PRDM10, PRDM11, PRDM12, PRDM14, PRDM15, PRDM2, PRDM4, PRDM5, PRDM6, PRDM8, PRDX1, PRDX2, PRDX3, PRDX4, PRDX5, PRDX6,
PREB, PRELID1, PRELID2, PRELID3A, PRELID3B, PRELP, PREP, PREPL, PREX1, PREX2, PRF1, PRG4, PRH1, PRH2, PRICKLE1, PRICKLE2, PRICKLE3, PRICKLE4, PRIM1, PRIMA1, PRIMPOL, PRKAA1, PRKAA2, PRKAB1, PRKAB2,
PRKACA, PRKACB, PRKACG, PRKAG1, PRKAG2, PRKAR1A, PRKAR1B, PRKAR2A, PRKAR2B, PRKCA, PRKCB, PRKCD, PRKCE, PRKCG, PRKCH, PRKCI, PRKCQ, PRKCSH, PRKCZ, PRKD1, PRKD2, PRKD3, PRKG1, PRKG2, PRKN,
PRKRA, PRKRIP1, PRKX, PRLH, PRLHR, PRLR, PRM3, PRMT1, PRMT2, PRMT2IP, PRMT3, PRMT5, PRMT6, PRMT7, PRMT8, PRMT9, PRNP, PRNT, PROC, PROCA1, PROCR, PRODH, PROK1, PROKR1, PROKR2,
PROM1, PROM2, PRORP, PROS1, PROSER1, PROSER2, PROSER3, PROX1, PROX2, PROZ, PRP4K, PRPF18, PRPF19, PRPF3, PRPF31, PRPF38A, PRPF38B, PRPF39, PRPF4, PRPF40A, PRPF40B, PRPF6, PRPF8, PRPH, PRPS1,
PRPS1L1, PRPS2, PRPSAP1, PRPSAP2, PRR11, PRR12, PRR13, PRR14, PRR14L, PRR15L, PRR16, PRR23A, PRR23B, PRR23C, PRR23E, PRR25, PRR27, PRR29, PRR30, PRR32, PRR33, PRR4, PRR5L, PRR7, PRR9,
PRRC1, PRRC2A, PRRC2B, PRRC2C, PRRG1, PRRG2, PRRG3, PRRG4, PRRT1, PRRT2, PRRT3, PRRT4, PRRX1, PRRX2, PRSS1, PRSS12, PRSS16, PRSS22, PRSS23, PRSS27, PRSS3, PRSS33, PRSS36, PRSS37, PRSS38,
PRSS42P, PRSS48, PRSS50, PRSS53, PRSS54, PRSS55, PRSS57, PRTFDC1, PRTG, PRTN3, PRUNE1, PRUNE2, PRX, PRXL2B, PRXL2C, PSAP, PSAPL1, PSAT1, PSD, PSD2, PSD3, PSD4, PSEN1, PSEN2, PSENEN,
PSG11, PSG3, PSG4, PSG5, PSG6, PSG8, PSG9, PSIP1, PSKH1, PSKH2, PSMA1, PSMA2, PSMA3, PSMA4, PSMA5, PSMA6, PSMA7, PSMA8, PSMB1, PSMB10, PSMB11, PSMB2, PSMB3, PSMB4, PSMB5,
PSMB6, PSMB7, PSMB8, PSMB9, PSMC1, PSMC2, PSMC3, PSMC3IP, PSMC4, PSMC5, PSMC6, PSMD1, PSMD10, PSMD11, PSMD12, PSMD13, PSMD14, PSMD2, PSMD3, PSMD4, PSMD5, PSMD6, PSMD7, PSMD8, PSMD9,
PSME1, PSME2, PSME3, PSME3IP1, PSME4, PSMF1, PSMG1, PSMG2, PSMG3, PSMG4, PSPC1, PSPH, PSPN, PSRC1, PSTK, PSTPIP1, PSTPIP2, PTAFR, PTAR1, PTBP1, PTBP2, PTBP3, PTCD1, PTCD2, PTCD3,
PTCH1, PTCH2, PTCHD1, PTCHD3, PTCHD4, PTDSS1, PTDSS2, PTEN, PTER, PTF1A, PTGDR2, PTGDS, PTGER2, PTGER3, PTGER4, PTGES, PTGES2, PTGES3, PTGES3L-AARSD1, PTGFR, PTGFRN, PTGIR, PTGIS, PTGR1, PTGR2
